Phenotype: dorsal ectoderm
Species: Drosophila melanogaster
Database: FlyBase phenotype annotations (phenotypic class, or the anatomical structure affected)
Description: Dorsal region of the ectoderm. It forms parts of the larval epidermis and the tracheal system, with other parts of these contributed to by the lateral ectoderm (Stathopoulos and Newcomb, 2020).
Identifier: FBbt:00000112
Parent terms: is a multicellular structure; part of trunk ectoderm

Genes whose perturbation gives this phenotype (1):
- brk (brinker): brk<XH> PMID:11290303
